microRNA set: CHTF18
Species: Homo sapiens
Database: miEAA, NPInter mature

microRNAs (35):
hsa-miR-493-5p, hsa-miR-6893-3p, hsa-miR-362-5p, hsa-miR-760, hsa-miR-16-1-3p, hsa-miR-29b-2-5p, hsa-miR-199a-5p, hsa-miR-424-5p, hsa-miR-145-3p, hsa-miR-212-5p, hsa-miR-497-3p, hsa-miR-382-5p, hsa-miR-132-3p, hsa-miR-449a, hsa-miR-328-3p, hsa-miR-29a-5p, hsa-miR-370-3p, hsa-miR-503-3p, hsa-miR-329-3p, hsa-miR-339-5p, hsa-miR-195-3p, hsa-miR-199b-5p, hsa-miR-22-3p, hsa-miR-34c-5p, hsa-miR-330-3p,
hsa-miR-5195-3p, hsa-miR-431-5p, hsa-miR-378a-5p, hsa-miR-449b-3p, hsa-miR-296-3p, hsa-miR-103a-2-5p, hsa-miR-326, hsa-miR-744-3p, hsa-miR-15b-5p, hsa-miR-184
